Factor: HIVEP1 (HIVEP zinc finger 1)
Species: Homo sapiens
Database: ChIP-Atlas target genes
Method: ChIP-seq peaks within 1 kb of the transcription start site, averaged over public experiments; at most 1,000 genes are listed

Genes ranked by mean peak score (1000):
FOSL1, FOSB, NPAS4, NFKB2, GPBP1, FOS, ATG16L2, TJAP1, RELB, GPCPD1, XKR7, FBXO48, APLF, HIP1, EGR3, MTMR14, IQSEC3, ISOC1, EGR4, PDE4A, BAZ1A, AP1AR, ZNRD2, IKZF3, INSM2,
MTRNR2L2, PRKAB2, CHD1L, HTR5A, NFKBIA, KLHL18, KIF9, FOSL2, CCL20, IL32, RAB37, EGR1, MPND, ABCF1, METTL21A, KBTBD2, NRBF2, HADHB, HADHA, MED20, BYSL, DARS1, TCIRG1, CDC20B, LONRF1,
DNAJC22, OPLAH, NR4A1, TNFAIP3, EFEMP2, ABCC6, UBE2Q1, IL7, DTD2, VTA1, NMBR, STAT1, RABGEF1, MTRNR2L8, KCTD11, ZSWIM7, TTC19, NOCT, NLRC4, NKIRAS1, MITD1, BCL3, RBM28, UMPS, DUSP5,
RANBP3, NR1D2, NDUFAB1, CLIC4, STX16, PPP1R3C, REL, INHBE, NFE2L2, CHGB, ITPKC, COQ8B, CHST13, MRPL3, IRF1, SLC7A5, C16orf46, KANSL1L, GCFC2, FANCL, CPLX2, PSMF1, MIA2, CD99, MAP2K3,
TOP3B, SIRT1, HECTD1, STARD4, RIOK1, LYRM1, DCUN1D3, CAGE1, SEMA4G, RTF2, RCOR3, H4C12, C3, ATP5F1E, TSLIG1, RBBP4, LCLAT1, MED23, SLC7A6OS, PRMT7, PCNA, FAM227B, DTWD1, CCNL1, PPP1R11,
NOC3L, USPL1, HMGB1, WDR90, METTL1, EEF1AKMT3, E2F6, NRL, DCAF11, ISCA1, UGP2, NOTCH2NLA, SAMD4A, EFTUD2, DNAAF19, PLEKHM3, CDIP1, CD63, MAPK6, HEATR5A, KATNA1, LMBR1, STK11IP, SMG1, YME1L1,
STX18, SCFD1, PMS2, AIMP2, GPT, BPHL, CFL2, SRSF11, LRRC40, SRP54, MRPL40, HIRA, PLPBP, DR1, HEMK2, PHF10, ZBTB11, MYADM, SNRPB2, ITPRID2, PCTP, CELSR3, TCAIM, PGRMC2, AGPS,
LHFPL5, RFC1, LZTR1, SMG7, NOTCH2, FTCDNL1, NEURL2, CTSA, ADPGK, NOTCH2NLC, POLE4, MARCHF8, BHLHE40, GOT1, NUF2, EFHC1, BBC3, ANKRD36C, PEX3, ADAT2, ZSCAN31, PELI3, NAA80, HYAL3, DNAJC10,
GINS1, TPCN2, WASHC2C, TIGD1, SLC25A21, EIF4E2, PTP4A2, KDM3A, METTL9, CDC14B, TANK, GRAMD1A, SLC39A3, DENND4A, IST1, HPS5, GTF2H1, HIVEP1, GCA, AIG1, CMTR2, INTS12, GSTCD, PRKAR1A, PHLPP1,
PIGF, CRIPT, HLA-A, CDC73, ZNF292, ANKRD36, WDR36, VSNL1, MTF2, MOB4, CEP295, PPP1CB, TSG101, PMVK, G2E3, DHDDS, NBPF1, CPQ, NAMPT, ANXA7, SKIDA1, TM9SF1, DBI, C2orf76, HSPE1-MOB4,
HSPE1, HSPD1, TRIB1, DDX1, DSP, PKN2, ANKAR, DHRS4L2, APMAP, SEC23A, RBKS, BABAM2, COMMD1, H4C11, THOC3, SLC35A3, SAYSD1, LTV1, RIMOC1, SLC16A3, DNAH14, LEMD3, SPOP, MAP3K2, VRK2,
NOTCH2NLB, SNRPB, DYNLT2, ERMARD, EBAG9, PLPP1, TMEM186, PMM2, LRRC59, ZBTB26, FLOT1, KANSL3, CEP126, ARID2, IRF2, ESPL1, RSPH3, RBM45, NME1-NME2, NME1, HMGCS1, NR1D1, ZNF337, AKAP1, ABCA3,
SLC68A1, CRKL, ZSCAN30, GTF3C3, RNASEH1, WTAP, SOD2, CTNNB1, CASC3, SLC44A1, RMND5A, EPM2A, CCDC88A, ODC1, TRMT6, STK4, MCM8, TOMM34, NME6, USP40, SFR1, FBXO33, SNX5, MGME1, GLRA1,
RANBP2, BIRC2, WBP2, TCF12, KLHDC8B, UCHL5, SPNS1, SPAG16, RO60, THUMPD3, DRAM1, C14orf119, ACIN1, AATF, UBE2D3, ENOSF1, CISD2, EXD1, EMP2, CHP1, CCT4, NUP153, LSM2, ZFP1, TMEM263,
TMEM230, LIN54, YEATS4, SEPTIN9, LACC1, CCDC122, RWDD1, GTF2H2C_2, GTF2H2C, BARHL1, POLR1H, TCFL5, CRLS1, COPS7B, TEX10, CRNKL1, CFAP61, STXBP3, NDUFAF5, ESF1, PSMD3, DNMT3A, GOSR2, AGMAT, ZC3H15,
YY1AP1, DAP3, ANKRD36B, PTK2, EAPP, DUSP1, TUBGCP3, MCM7, AP4M1, MFAP3, FAM114A2, CSTF1, AZIN1, AURKA, NAGLU, MMAA, ATR, DPY19L4, ZNF491, EBPL, AHCY, WDR48, TAF1B, SCN11A, L1CAM,
AGT, POLR2J3, TBC1D14, NHLRC1, MXD1, EEA1, ZCCHC7, SRF, GOPC, CPPED1, POLR3E, DHX40, RNF207, RAD50, ZC3H6, KRI1, CAMTA1, ASNSD1, ASDURF, PHLDA1, RMDN2, LUC7L, STAT3, SLC31A1, FKBP15,
MLLT10, GMCL1, ZC3H8, PIK3R3, EVI5, CD83, PTPN4, PKP4, CCDC148, HDAC4, AHI1, TOMM22, ACSL3, PHYH, SERF1B, SERF1A, CERS6, TSLIG2, KCTD13, TTC12, TRIM44, NUP54, ZBTB9, COMMD2, RARA,
KIAA1586, TBC1D32, SF3B6, FAM228B, ATAD2B, SLC35F5, CCDC66, PCNX4, ZNF417, MRPL44, VPS16, SLC9A8, PCED1A, TRMO, WDR35, DLC1, RPS15A, NCR3LG1, CYLD, UNC80, THAP5, DNAJB9, SPATC1L, VGF, DCP1A,
TBC1D13, MIPOL1, OSMR, MTX2, RBMS1, NMI, UTP18, UGGT1, MBTD1, NDUFA6, COMMD4, CCT2, TMEM14A, GOT2, SMAD2, OLA1, CLIC1, ZNG1B, SDHAF3, HEATR5B, GPATCH11, GOLIM4, PAH, MTR, FAM177A1,
SLC35H1, SECISBP2L, PTPRS, NCOA3, DDX18, SH3D19, MPHOSPH10, MCEE, CEP83, FAM161B, COQ6, UNC13B, CCDC107, RDH14, POLM, RSL1D1, RMP64, MISP3, MARCHF7, ETFDH, C4orf46, APPBP2, ZSCAN9, DCAF10, C10orf88,
VEZF1, SLC35D1, PICALM, MRPL45, LRP2BP, ANKRD37, EFCAB13, CORO1C, SCLT1, C4orf33, VDAC2, UNC50, PSME3, COA5, NDUFS7, CYB5A, ANKEF1, PRMT5, BNIP3L, CNTRL, C5, ZNF843, HPCA, ASH1L, SNAP25,
REXO5, NET1, IRF9, ERI2, FN1, CARS1, LMCD1, TRIM36, RABGGTA, SRSF5, SLC30A7, GPN1, CDK5RAP1, CCDC121, TRMT11, RBM18, MRRF, HUS1, ZER1, COX18, TMEM38A, SMIM7, TPRN, TP53I3, SAMD10,
TXLNA, WSB1, SCAND1, TBC1D15, EXOC2, CYCS, CHEK1, ABT1, COQ10B, UFL1, PANX1, LANCL1, HNF4G, CPS1, CCNG2, USP42, IFT56, BCL7B, NOL7, MRPL21, LYSMD3, IGHMBP2, RPL31, PALB2, IBA57,
DCTN5, ZNF219, STAT5B, ZFYVE27, RNF103, RBBP6, KAT5, CCDC126, CAT, AOPEP, SULT1A4, SULT1A3, RPS7, NOL11, FANCD2, ZSCAN12, TMEM106B, VCL, PCGF1, NRSN2, IL6ST, ETFA, CNPY3, PHF3, MRPS23,
HIVEP2, ESCO1, ACYP2, NANP, L3HYPDH, JKAMP, EIF2D, XRN2, PRPF4, MTIF2, CDC26, ARL14EP, CYFIP1, ZNF391, TINF2, POLR3D, MARCHF4, ALKBH2, DHRS4, GTF2H2, ANP32E, CISD1, RNF130, AVPI1, SLC25A36,
PLS1, NUBP1, CYB5R4, ADGRG6, ZNF451, SF3A2, PLEKHJ1, DYNLRB2, CREM, CCDC59, WFDC3, PELI1, LRMDA, ERI1, DNTTIP1, ZNF487, RPL37A, PRR3, GDF5, CEP250, RPIA, MCM3, AKAP9, MFF, COPS8,
TTI1, SPATA7, RPRD1B, RAB21, ORC2, ISG20, CIMIP6, MRTFB, GBE1, HPN, EIF4EBP2, CFAP20, DDX50, AKAP10, WDHD1, UTP11, SOCS4, SCLY, ARHGEF12, PPP3R1, C2orf69, AMZ2, OPA1, TXNIP, TTC17,
SIRT5, IFT70A, CCDC92B, YIPF3, TM9SF4, TATDN3, POLR1C, NSL1, PCID2, NOB1, EIF3CL, EIF3C, DLD, CUL4A, ASXL1, AIP, AARS2, USP4, SPG11, SLC9B1, EIF1, CCDC91, TGIF2, SLC29A1, PARPBP,
NUP37, GSPT1, ELL2, TMEM242, TMEM217, TBC1D22B, RRM2B, PRKRA, PJVK, HDAC2, ZBED11, CCNI, MTMR2, F3, RAB5IF, FNDC3B, ESYT3, TBC1D19, SPAG4, KCNH8, IFRD1, ARG2, PTK6, FARSB, ERLEC1,
ASB3, SMPDL3A, RBM12, PRR5, MBIP, FBXO22, CPNE1, B3GAT3, ZNF23, MSL2, LDAH, SCGN, LOC114841035, FKBP2, DNAJC9, TNFRSF21, SDR39U1, ATP23, SCAF11, KNOP1, SERINC3, RNF213, PNPLA8, NBEAL1, CDC16,
ARIH1, AHR, AGBL3, OSER1, TRIB3, RTKN, COMTD1, ACTR3, TOX4, RAB2B, IPO4, DNAJA2, CYBA, ANKRD46, VPS29, USP36, SEC62, RAD9B, AFTPH, C6orf136, ARL6IP1, ARID4A, DDX42, CCDC47, CLSPN,
XKR9, P4HB, LACTB2, DMAP1, SMARCAL1, FCF1, DNAJC11, AREL1, YBX1, USP32, TSR1, TMEM14C, SSBP1, SRSF2, SGSM2, PRAP1, NAA20, MFSD11, DEPDC1B, PEX39, WAC, GEMIN2, PSMA6, PHF20, IQCB1,
EAF2, TRDMT1, TMX4, RPL5, RHBDD1, SEPTIN2, PDK1, MAGOHB, HDLBP, NCOA4, KIZ, TIMM44, PABPN1, CPE, UBN2, FAABTP, SLC24A1, NKD1, MAP3K8, INTS14, CYREN, CHMP3, ZSCAN26, USP14, SEC22A,
PDE7A, LDHA, HEATR3, ERCC5, BMS1, SF3B1, HAUS4, CCDC83, ANAPC10, ABCE1, ZNF76, SVOP, STEAP2, RPS27A, POC1A, DDX19A, CLHC1, CFDP1, HNRNPF, CBLL1, TTC27, SNX11, PARP2, HBQ1, FOXN2,
STEAP1, SRSF7, CTDSP2, RBPJ, USP16, PMS1, ORMDL1, MAK, CMTR1, CHD1, CBX1, THUMPD2, OSGIN2, SERPINB1, ZC2HC1C, WASHC2A, IFNGR1, ACYP1, SYS1, MEMO1, ZBTB45, TMA16, SLBP, SENP1, PFKM,
TMEM222, DYNC2LI1, ZNG1E, ZNG1C, MAPK8IP2, ALDH3A2, TRIM27, NUTF2, GDAP1, G6PC3, CENPT, CAPRIN2, C18orf32, RAD54L2, HBS1L, GFPT1, COQ9, CIAPIN1, ASPH, RFC2, NUS1, CETN3, AK2, SLC30A5, RBMXL1,
NUP50, NUP214, MLKL, KYAT3, MRPL39, LCA5, CZIB, SRSF6, RHOF, ZNF148, VCPKMT, RPL37, RBSN, NFATC2, GTF3C4, DDX31, SLC25A28, PRORP, PPP2R3C, NUCKS1, ATP5MC3, ZFPL1, SLC39A10, CDCA5, ZNG1A,
AHCYL1, ACVR2B, ZC3H11A, THRAP3, PTCD3, POLR1A, PARG, MANBAL, DDX19B, UQCC6, TRMT61B, PRRT1, PPT2, NR0B2, FUS, COX20, FANCC, WDR89, WHR1, GTF2H3, EIF2B1, DXO, ABCD3, TIPIN, TDP2,
SLC20A1, PSMD7, HERPUD1, FRA10AC1, ATP7B, ALG11, ACOT13, MRS2, MMADHC, RNF146, YTHDC1, NOP14, GRK4, EIF5A2, RBM7, RALGAPA1, COPS7A, C11orf71, STIP1, PPM1D, POGK, KDSR, CLPX, UBR2, NMNAT1
